Curated Gene Ontology annotations of one organism
Evidence codes: EXP inferred from experiment; IC inferred by curator; IDA direct assay; IEP expression pattern; IMP mutant phenotype; IPI physical interaction; ISS sequence or structural similarity

(S)-2-(5-amino-1-(5-phospho-D-ribosyl)imidazole-4-carboxamido) succinate lyase (fumarate-forming) activity (molecular function, GO:0070626)
- purB (Adenylosuccinate lyase): enables, ISS

2 iron, 2 sulfur cluster binding (molecular function, GO:0051537)
- nqrF (Na(+)-translocating NADH-quinone reductase subunit F): enables, IDA PMID:15379571

ATP binding (molecular function, GO:0005524)
- vgrG1 (Actin cross-linking toxin VgrG1): enables, IDA PMID:22898822

DNA-binding transcription activator activity (molecular function, GO:0001216)
- tcpN (TCP pilus virulence regulatory protein): enables, IPI with RefSeq:NC_009456.1 PMID:11849541; enables, IMP PMID:15853890; enables, IMP PMID:16291662
- ihfA (Integration host factor subunit alpha): enables, IPI with RefSeq:NC_009457.1 PMID:18456804
- fur (Ferric uptake regulation protein): enables, IMP PMID:21965571

DNA-binding transcription repressor activity (molecular function, GO:0001217)
- tcpN: enables, IMP PMID:22821976; enables, IPI with RefSeq:NC_009456.1 PMID:22821976
- fur: enables, IPI with RefSeq:NC_009457.1 PMID:10692380

FAD binding (molecular function, GO:0071949)
- nqrF: enables, IDA PMID:15379571

FMN binding (molecular function, GO:0010181)
- nqrB (Na(+)-translocating NADH-quinone reductase subunit B): enables, IDA PMID:22366169
- nqrC (Na(+)-translocating NADH-quinone reductase subunit C): enables, IDA PMID:22366169

N6-(1,2-dicarboxyethyl)AMP AMP-lyase (fumarate-forming) activity (molecular function, GO:0004018)
- purB: enables, ISS

acid-amino acid ligase activity (molecular function, GO:0016881)
- vgrG1: enables, IDA PMID:22898822

aspartic-type endopeptidase activity (molecular function, GO:0004190)
- tcpJ (Prepilin leader peptidase/N-methyltransferase): enables, ISS

diguanylate cyclase activity (molecular function, GO:0052621)
- VC0395_0300 (Diguanylate cyclase): enables, EXP PMID:31862141; enables, EXP PMID:28647124

erythrose-4-phosphate dehydrogenase (NAD+) activity (molecular function, GO:0048001)
- epd (D-erythrose-4-phosphate dehydrogenase): enables, IDA PMID:8982014

ferric-chelate reductase (NADH) activity (molecular function, GO:0140618)
- viuB (Ferric vibriobactin reductase ViuB): enables, ISS

flavin transferase activity (molecular function, GO:7770036)
- apbE (FAD:protein FMN transferase): enables, EXP PMID:23558683

glycerol kinase activity (molecular function, GO:0004370)
- glpK (Glycerol kinase): enables, ISS

high-affinity ferric iron transmembrane transporter activity (molecular function, GO:0015092)
- viuA (Ferric vibriobactin receptor ViuA): enables, IMP PMID:1317381

magnesium ion binding (molecular function, GO:0000287)
- vgrG1: enables, IDA PMID:22898822

oxidoreductase activity, acting on NAD(P)H, quinone or similar compound as acceptor (molecular function, GO:0016655)
- nqrB: enables, IDA PMID:11888296
- nqrD (Na(+)-translocating NADH-quinone reductase subunit D): enables, IDA PMID:11888296
- nqrA (Na(+)-translocating NADH-quinone reductase subunit A): enables, IDA PMID:11888296
- nqrE (Na(+)-translocating NADH-quinone reductase subunit E): enables, IDA PMID:11888296
- nqrC: enables, IDA PMID:11888296
- nqrF: enables, IDA PMID:11888296

potassium:proton antiporter activity (molecular function, GO:0015386)
- nhaP2 (K(+)/H(+) antiporter NhaP2): enables, EXP PMID:20163190

protein homodimerization activity (molecular function, GO:0042803)
- hemF (Oxygen-dependent coproporphyrinogen-III oxidase): enables, ISS

riboflavin binding (molecular function, GO:1902444)
- nqrB: enables, IDA PMID:20558724

siderophore uptake transmembrane transporter activity (molecular function, GO:0015344)
- viuA: enables, IMP PMID:1317381

siderophore-iron transmembrane transporter activity (molecular function, GO:0015343)
- viuA: enables, IMP PMID:1317381

transaldolase activity (molecular function, GO:0004801)
- tal (Transaldolase): enables, ISS

transcription cis-regulatory region binding (molecular function, GO:0000976)
- tcpN: enables, IPI with RefSeq:NC_009456.1 PMID:11849541; enables, IMP PMID:15853890; enables, IMP PMID:16291662
- ihfA: enables, IPI with RefSeq:NC_009457.1 PMID:18456804
- fur: enables, IPI with RefSeq:NC_009457.1 PMID:10692380; enables, IMP PMID:21965571

actin filament depolymerization (biological process, GO:0030042)
- vgrG1: involved in, IDA PMID:22898822

glycerol metabolic process (biological process, GO:0006071)
- glpK: involved in, ISS

iron ion transmembrane transport (biological process, GO:0034755)
- viuA: involved in, IMP PMID:1317381

isopeptide cross-linking via N6-(L-isoglutamyl)-L-lysine (biological process, GO:0018153)
- vgrG1: involved in, IDA PMID:22898822

negative regulation of DNA-templated transcription (biological process, GO:0045892)
- fur: involved in, IEP PMID:8083157

positive regulation of DNA-templated transcription (biological process, GO:0045893)
- tcpN: involved in, IDA PMID:11849541
- fur: involved in, EXP PMID:21965571

siderophore-iron import into cell (biological process, GO:0033214)
- viuA: involved in, IMP PMID:1317381

sodium ion transport (biological process, GO:0006814)
- nqrB: involved in, IDA PMID:11888296
- nqrD: involved in, IDA PMID:11888296
- nqrA: involved in, IDA PMID:11888296
- nqrE: involved in, IDA PMID:11888296
- nqrC: involved in, IDA PMID:11888296
- nqrF: involved in, IDA PMID:11888296

vibriobactin metabolic process (biological process, GO:0019536)
- viuB: involved in, IMP PMID:8083157

cell outer membrane (cellular component, GO:0009279)
- viuA: located in, IC PMID:1317381

extracellular region (cellular component, GO:0005576)
- vgrG1: located in, ISS

plasma membrane (cellular component, GO:0005886)
- apbE: located in, ISS
- rnfB (Ion-translocating oxidoreductase complex subunit B): located in, EXP PMID:25831459
- tcpJ: located in, ISS
- rnfD (Ion-translocating oxidoreductase complex subunit D): located in, EXP PMID:18831535; located in, EXP PMID:25831459
- rnfE (Ion-translocating oxidoreductase complex subunit E): located in, EXP PMID:25831459
- nhaP2: located in, EXP PMID:20163190
- rnfG (Ion-translocating oxidoreductase complex subunit G): located in, EXP PMID:25831459; located in, EXP PMID:18831535
- rnfC (Ion-translocating oxidoreductase complex subunit C): located in, EXP PMID:25831459
- rnfA (Ion-translocating oxidoreductase complex subunit A): located in, EXP PMID:25831459

protein-DNA complex (cellular component, GO:0032993)
- tcpN: part of, IPI with RefSeq:NC_009456.1 PMID:11849541; part of, IMP PMID:15853890; part of, IMP PMID:16291662
- ihfA: part of, IPI with RefSeq:NC_009457.1 PMID:18456804
- fur: part of, IPI with RefSeq:NC_009457.1 PMID:10692380; part of, IMP PMID:21965571

Organism: Vibrio cholerae O395
